# RAX (retina and anterior neural fold homeobox)

Organism: Homo sapiens
Source: ChEA3 tissue library, osteoblast
Content: genes co-expressed with the factor in samples of this tissue

Co-expressed genes (300):
HTR1E, AC016908.1, ADIPOR1P2, ANKRD26P3, CRYGEP, CTC-344H19.6, CTC-394G3.2, CTD-2026D23.1, HNRNPH3P1, MTND6P25, OR1D2, OR2AJ1, OR4F14P, OR5D13, OR7A11P, OR7E85P, OR7H1P, OR8B12, RP11-197P3.1, RP11-307N16.7, RP11-758H6.1, RP11-796L2.1, RP4-775D17.1, SDHDP1, VN1R96P,
XXBAC-BPG118E17.10, KIR2DL3, RP11-815J4.5, OR4N1P, PRAMEF11, RETNLB, UCN3, KRTAP13-3, DRD3, RP11-321E2.6, SALL1P1, CFC1, KRT18P6, GARIN3, HOXB1, DRD5P2, AC079325.5, AP006294.2, C10orf120, CTD-3187F8.12, CYB5AP4, GLT6D1, KRTAP19-4, NMNAT1P2, NMS,
OPN1MW3, OR4K6P, OR56A3, OR7A10, PRSS38, RARRES2P3, RP11-112L18.1, RP11-447E20.1, RP11-53M11.5, RP11-548K12.9, SLC2AXP1, SPINT3, RP11-1348G14.7, CXorf49, CXorf49B, LILRA4, OR2AT1P, RP11-192H23.4, SLC22A7, OR2T3, SLC4A1APP2, TAS1R2, PPP1R10P1, SLC17A3, PPP1R26P4,
AMDHD1, AC005033.6, NLRP4, VCX3A, RP5-875O13.6, OR2AT4, BSNDP4, IGLV4-3, SLC22A8, SLC22A20P, PRR21, CTBP2P3, VSX2, KNCN, KRTAP4-6, PFN3, REG3G, LY6L, CKBP1, HTR3A, NPAP1P6, GPR37L1, AC068042.1, FAM166AP5, IFNWP15,
IGHV3-73, KLF3P2, KRTAP10-10, NANOGP2, NDUFB9P3, OR10H1, OR4L1, OR8A2P, RP11-453O22.1, RP11-521P1.1, RP4-614C10.5, ZFYVE9P1, MOGAT2, PRR23B, MS4A4E, TATDN2P1, RP11-114H7.2, ENPP7, RNASE10, FAM8A6P, RP11-56P9.10, OR2Y1, RP11-536C10.14, CTB-52I2.3, ANTXRL,
DOC2A, GPR139, PRPS1L1, MUC12, LRRK1, SLC25A51P1, SLC13A2, HYAL6P, MRPS36P2, USP17L24, USP17L25, USP17L26, CTD-2509G16.3, TRIM40, RP11-294C11.10, TBPL2, AC103563.4, MEP1A, CYP11B1, SLC38A9, DSG1, OR6V1, NFAM1, LOXHD1, KRT8P10,
GH1, AHCYP5, FFAR3, RP11-8P13.1, SDR42E2, IGLL5, WIZP1, TIFAB, KRTAP19-2, RP11-185O21.1, RP11-96J19.4, RP11-983G14.5, SSX8P, LA16C-60G3.7, RP11-302F12.2, GOLGA2P6, FAM187B, TLR12P, TMEM266, MUC16, UBQLN3, KRTAP10-7, RP11-766F14.2, GRAMD2A, CACNA1A,
AC013467.1, AC092638.2, UNC93A, CEACAM7, MUC17, CPN1, MED9, CTSG, OR10H2, PRR20A, PRR20B, PRR20D, PRR20E, SALL4P2, KIR2DL4, CDK5P1, IL9RP2, KRTAP10-1, OR51G1, PRR20C, C15orf40, GFRA4, METTL21A, GPX5, DYDC1,
RP11-342M1.7, SYT5, NXF2, OTOP1, LRRTM4, KIF6, CES3, SLC44A3-AS1, ACTRT1, DDX39AP1, XKR7, CSF3R, RP11-22N12.2, MUC3A, OR51C1, C2CD3, TGM6, TLR7, OR7E41P, OR8B2, RP11-560A7.1, RP11-822E23.5, GUCY2GP, SPIRE2, EFCC1,
OR2Z1, TPSB2, RP11-641A6.5, USP17L11, NIFKP8, PGA3, DOCK8, SLC26A8, PTK6, LPA, RP11-481L19.3, AC079355.1, GOT1L1, OR10G3, CST9L, RP11-223J15.2, KRT82, ZNF831, HSD17B13, PRODH2, ADRA1A, CCDC27, FRMD8P1, FRMD1, TSBP1,
CD300LG, CNN2P3, KRTAP12-1, CHD3, CTD-3088G3.8, KCNC2, FOXN4, OR11L1, RP1-56K13.6, XXBAC-BPG299F13.16, ZAN, MYH6, ATP1A4, UMOD, RP11-798K23.3, STAP2, MAG, AMHR2, CH17-53B9.4, HRG, KLK10, RP11-804M7.1, MAPKBP1, RP11-160H12.3, HABP2,
C4orf36, ATP4A, KRT76, CD3D, RP11-432M8.2, RP11-432M8.5, CLEC4M, MUC22, NOTCH4, KRT18P54, ROCK1P1, TRPV3, ACTL7B, FAM166AP9, FAM181A, OR11G1P, RP4-552O12.1, ACTL11P, OTOG, PSPN, EPHA10, FUT6, CCL24, FBN3, NANOG
